PMC11121022__F1
Homo sapiens, Harmonizome dataset PFOCR Pathway Figure Associations 2024

Systemic sclerosis, recognized as a prototypical autoimmune disease, is intricately governed by a myriad of autoimmune mechanisms (Pathway Figure Optical Character Recognition, )

Study: PMC11121022
Link: https://pfocr.wikipathways.org/figures/PMC11121022__F1.html
Set type: pathway
Association: protein-pathway associations extracted from figures in published literature
Measurement: association by literature curation

Genes (7):
CD4 CD247 IL12A TYK2 APC TNFSF4 HLA-DQB1
